InterPro Predicted Protein Domain Annotations
Organism: Homo sapiens
Source: Harmonizome
Protein domains predicted for gene products based on sequence similarity to known domain signatures

## Smac/DIABLO-like
Genes: DIABLO

## Testis-specific TEX28
Genes: LOC102725135

## Consortin, C-terminal domain
Genes: CNST

## Dynein heavy chain 7, axonemal
Genes: DNAH7

## Core histone macro-H2A
Genes: MACROH2A1, MACROH2A2

## Ribosomal protein L46
Genes: MRPL46

## Exostosin-like 1
Genes: EXTL1

## Transcription factor TCF/LEF
Genes: LEF1, TCF7, TCF7L1, TCF7L2

## Vertebrate interleukin-3 regulated transcription factor
Genes: NFIL3

## Vascular cell adhesion molecule-1
Genes: VCAM1

## CGI121/TPRKB
Genes: TPRKB

## Gonadotropin, beta subunit, conserved site
Genes: CGB3, CGB1, FSHB, LHB, TSHB

## Zinc finger, DNL-type
Genes: DNLZ

## Poly-U binding splicing factor, half-pint
Genes: PUF60

## Raftlin family
Genes: RFTN1, RFTN2

## Small nuclear ribonucleoprotein Sm D2
Genes: SNRPD2

## Phospholipase A2, group XII secretory
Genes: PLA2G12A, PLA2G12B

## MICAL-like protein 2
Genes: MICALL2

## Nuclear receptor-interacting protein 1
Genes: NRIP1

## RNA polymerase Rpb1, domain 7
Genes: POLR2A

## FMP27, N-terminal
Genes: BLTP2

## Fasciculation and elongation protein zeta 2
Genes: FEZ2

## Pseudouridine synthase, RluC/RluD
Genes: RPUSD2

## S-adenosyl-L-homocysteine hydrolase, NAD binding domain
Genes: AHCY, AHCYL1, AHCYL2

## Nucleoredoxin-like protein 1
Genes: NXNL1

## RNA polymerase III, subunit Rpc25
Genes: POLR3H

## Glutathione synthase, alpha-helical, eukaryotic
Genes: GSS

## Protein of unknown function DUF4078
Genes: CCDC174

## Mitogen-activated protein (MAP) kinase kinase kinase, MLK1/MLK2/MLK4
Genes: MAP3K21, MAP3K10, MAP3K11, MAP3K9

## Transcription factor AP-2 gamma
Genes: TFAP2C

